Organism: Homo sapiens
Source: Human Phenotype Ontology gene annotations

Genes with this phenotype in their diseases (1):
- KIF22 (kinesin family member 22): spondyloepimetaphyseal dysplasia with multiple dislocations (OMIM:603546)

Phenotype: Long proximal phalanx of finger
Increased length of the proximal phalanx of finger.
Identifier: HP:0006127
Synonyms: Long innermost finger bone
Parent terms: is a Long phalanx of finger; is a Abnormal proximal phalanx morphology of the hand
